# Misalignment of incisors

Organism: Homo sapiens
Source: Human Phenotype Ontology gene annotations

Misaligned incisor.

Genes with this phenotype in their diseases (1):
- SCUBE3 (signal peptide, CUB domain and EGF like domain containing 3): short stature, facial dysmorphism, and skeletal anomalies with or without cardiac anomalies 2 (OMIM:619184, 3/15)

Further genes annotated to more specific terms (14):
ABCC9, ALX3, ANKRD11, ATRX, CHSY1, DNMT3A, DOCK7, FREM1, GATAD2B, HMGB3, HRAS, RNF2, STAG1, TUBGCP2

Identifier: HP:0011062
Synonyms: Abnormality of alignment of incisors; Crooked front teeth; Crooked incisors
Parent terms: is a Tooth malposition; is a Abnormal incisor morphology
Child terms with annotated genes: Abnormal spaced incisors (14)
